Disease: prostatitis
Species: Danio rerio
Database: Alliance of Genome Resources disease annotations
Description: Infiltration of inflammatory cells into the parenchyma of PROSTATE. The subtypes are classified by their varied laboratory analysis, clinical presentation and response to treatment.
Identifier: DOID:14654
Synonyms: acute bacterial prostatitis; Asymptomatic Inflammatory Prostatitis; Chronic Bacterial Prostatitis; chronic prostatitis with chronic pelvic pain syndrome
Parent terms: is a prostate disease
Evidence codes: IEA electronic annotation

Associated genes (16):
- bambia (BMP and activin membrane bound inhibitor a): marker via orthology, IEA based on BAMBI (Hsa)
- bambib (BMP and activin membrane bound inhibitor b): marker via orthology, IEA based on BAMBI (Hsa)
- ccl35.2 (chemokine (C-C motif) ligand 35, duplicate 2): marker via orthology, IEA based on Ccl11 (Rno)
- ccl38.1 (chemokine (C-C motif) ligand 38, duplicate 1): marker via orthology, IEA based on Ccl11 (Rno)
- ccl38.6 (chemokine (C-C motif) ligand 38, duplicate 6): marker via orthology, IEA based on Ccl11 (Rno)
- cxcl8b.3 (C-X-C motif chemokine ligand 8b, tandem duplicate 3): marker via orthology, IEA based on Cxcl6 (Rno)
- cyp19a1a (cytochrome P450 family 19 subfamily A member 1a): implicated via orthology, IEA based on CYP19A1 (Hsa)
- cyp19a1b (cytochrome P450 family 19 subfamily A member 1b): implicated via orthology, IEA based on CYP19A1 (Hsa)
- dnmt3aa (DNA methyltransferase 3 alpha a): marker via orthology, IEA based on Dnmt3a (Rno)
- dnmt3ab (DNA methyltransferase 3 alpha b): marker via orthology, IEA based on Dnmt3a (Rno)
- dnmt3bb.1 (DNA methyltransferase 3 beta, tandem duplicate b.1): marker via orthology, IEA based on Dnmt3b (Rno)
- il10 (interleukin 10): marker via orthology, IEA based on Il10 (Rno)
- ptgs2a (prostaglandin-endoperoxide synthase 2a): marker via orthology, IEA based on Ptgs2 (Rno)
- ptgs2b (prostaglandin-endoperoxide synthase 2b): marker via orthology, IEA based on Ptgs2 (Rno)
- smad4a (SMAD family member 4a): marker via orthology, IEA based on Smad4 (Rno)
- smad4b (SMAD family member 4b): marker via orthology, IEA based on Smad4 (Rno)
